# apolipoprotein receptor activity

Organism: Homo sapiens
Source: Gene Ontology annotations
Aspect: molecular function
Evidence codes: TAS traceable author statement

Combining with an apolipoprotein to initiate a change in cell activity.

Genes annotated directly (1):
- LRP1 (LDL receptor related protein 1): enables, TAS PMID:21289173

Further genes annotated to more specific terms (2):
- ABCA1 (ATP binding cassette subfamily A member 1)
- ABCA7 (ATP binding cassette subfamily A member 7)

Identifier: GO:0030226
Parent terms: is a cargo receptor activity
Child terms with annotated genes: apolipoprotein A-I receptor activity (2)
